hsa-let-7b
Homo sapiens, miRecords validated targets

Validated targets (8):
- CCND1 (cyclin D1): PMID 18379589
- HMGA2 (high mobility group AT-hook 2): PMID 17437991
- LIN28A (lin-28 RNA binding posttranscriptional regulator A): PMID 15131085
- CDK6 (cyclin dependent kinase 6): PMID 17699775
- BCL7A (BAF chromatin remodeling complex subunit BCL7A): PMID 18026111
- CDC25A (cell division cycle 25A): PMID 18026111, 17699775
- CDC34 (cell division cycle 34, ubiquitin conjugating enzyme): PMID 19126550
- KRT126P (keratin 126, pseudogene): PMID 19998415
